GO term: cartilage homeostasis
Species: Bos taurus
Database: Gene Ontology annotations
Description: A tissue homeostatic process involved in the maintenance of an internal equilibrium within cartilage, including control of cellular proliferation and death and control of metabolic function.
Identifier: GO:1990079
Parent terms: is a tissue homeostasis
Aspect: biological process
Evidence codes: IEA electronic annotation; ISS sequence or structural similarity

Genes annotated directly (1):
- COMP (cartilage oligomeric matrix protein): involved in, ISS; IEA
